Organism: Xenopus laevis
Source: Gene Ontology annotations
Aspect: biological process
Evidence codes: IEA electronic annotation

Genes annotated directly (1):
- cetp.L (cholesteryl ester transfer protein L homeolog): acts upstream of or within, IEA

GO term: triglyceride transport
The directed movement of triglyceride into, out of or within a cell, or between cells, by means of some agent such as a transporter or pore. Triglycerides are important components of plant oils, animal fats and animal plasma lipoproteins.
Identifier: GO:0034197
Synonyms: triacylglycerol transport
Parent terms: is a acylglycerol transport
